Organism: Mus musculus
Source: Alliance of Genome Resources curated wild-type expression
Aspect: anatomical structure

Genes expressed here (3):
- Galnt9 (polypeptide N-acetylgalactosaminyltransferase 9): (TS23, RNA in situ) PMID:21267068
- Sall1 (spalt like transcription factor 1): (TS20, RNA in situ) PMID:11404093
- Sgk1 (serum/glucocorticoid regulated kinase 1): (TS23, RNA in situ) PMID:21267068

Structure: interdigital region between forelimb digits 2 and 3 mesenchyme
Identifier: EMAPA:17450
Parent terms: is a forelimb interdigital region mesenchyme; part of interdigital region between forelimb digits 2 and 3
